peripheral artery disease
Saccharomyces cerevisiae S288C, Alliance of Genome Resources disease annotations

An artery disease that is characterized by build up of plaque in the arteries that carry blood to your head, organs, and limbs.

Identifier: DOID:0050830
Synonyms: peripheral arterial disease; peripheral arterial diseases; peripheral artery diseases
Parent terms: is a artery disease; is a atherosclerosis; is a peripheral vascular disease
Evidence codes: IEA electronic annotation

Associated genes (3):
- MET13 (methylenetetrahydrofolate reductase (NAD(P)H) MET13): implicated via orthology, IEA based on MTHFR (Hsa)
- BUD2 (GTPase-activating protein BUD2): implicated via orthology, IEA based on DAB2IP (Hsa)
- MET12 (methylenetetrahydrofolate reductase (NAD(P)H) MET12): implicated via orthology, IEA based on MTHFR (Hsa)
